Organism: Rattus norvegicus
Source: miEAA, KEGG mature

microRNAs (4):
- rno-miR-125a-3p
- rno-miR-125a-5p
- rno-miR-30a-5p
- rno-miR-455-5p

microRNA set: Cholesterol metabolism
